Organism: Danio rerio
Source: Alliance of Genome Resources disease annotations
Evidence codes: IEA electronic annotation

Associated genes (1):
- foxn1 (forkhead box N1): implicated via orthology, IEA based on FOXN1 (Hsa), Foxn1 (Mmu)

Disease: T-cell immunodeficiency, congenital alopecia, and nail dystrophy
A severe combined immunodeficiency characterized by congenital alopecia, severe T-cell immunodeficiency, and ridging, pitting or curving of all nails that has material basis in homozygous mutation in the FOXN1 gene on chromosome 17q11-q12.
Identifier: DOID:0060769
Synonyms: alymphoid cystic thymic dysgenesis; congenital alopecia and nail dystrophy associated with severe functional T-cell immunodeficiency; Pignata Guarino syndrome; severe T-cell immunodeficiency-congenital alopecia-nail dystrophy syndrome; winged helix deficiency
Parent terms: is a autosomal recessive disease; is a physical disorder; is a nail disease; is a severe combined immunodeficiency; is a alopecia
